GOBP_ENDOCANNABINOID_SIGNALING_PATHWAY
Mus musculus, MSigDB 2026.2.Mm, GO biological process

endocannabinoid signaling pathway

Exact source: GO:0071926

Members (6):
Abhd6 Alox8 Camk2a Fabp1 Mgll Scp2
